Sutton Disease 2
Homo sapiens, Rat Genome Database disease ontology annotations

Identifier: DOID:9006875
Synonyms: Aphthous Stomatitis, Recurrent; Aphthous Ulcer, Recurrent; Major Aphthous Ulcer; Major Canker Sore; Recurrent Scarring Aphthae
Parent terms: is a aphthous stomatitis
Evidence codes: IAGP association of genotype and phenotype

Genes annotated directly (4):
- IL12RB1 (interleukin 12 receptor subunit beta 1): IAGP from ClinVar PMID:11368122
- KMT2A (lysine methyltransferase 2A): IAGP from ClinVar
- MEFV (MEFV innate immunity regulator, pyrin): IAGP from ClinVar PMID:10090880
- VPS13B (vacuolar protein sorting 13 homolog B): IAGP from ClinVar PMID:15141358
